# SRP-dependent cotranslational protein targeting to membrane

Organism: Sus scrofa
Source: Gene Ontology annotations
Aspect: biological process
Evidence codes: IBA biological aspect of ancestor; IEA electronic annotation

The targeting of proteins to a membrane that occurs during translation and is dependent upon two key components, the signal-recognition particle (SRP) and the SRP receptor. SRP is a cytosolic particle that transiently binds to the endoplasmic reticulum (ER) signal sequence in a nascent protein, to the large ribosomal unit, and to the SRP receptor in the ER membrane.

Genes annotated directly (3):
- SEC63 (SEC63 homolog, protein translocation regulator): involved in, IBA; IEA
- SRP72 (signal recognition particle 72): involved in, IEA; IBA
- SRP9 (signal recognition particle 9): involved in, IEA; IBA

Genes annotated directly: involved in, IEA (6):
SRP14, SRP19, SRP54, SRP68, SRPRA, SSR3

Further genes annotated to more specific terms (13):
TRAM1L1, Sus scrofa (pig) Metazoan signal recognition particle RNA (multiple genes), TRAM1, Sus scrofa (pig) Metazoan signal recognition particle RNA (ENSSSCG00000024387.2), SEC61G, Sus scrofa (pig) Metazoan signal recognition particle RNA (ENSSSCG00000026069.3), SEC61B, Sus scrofa (pig) Metazoan signal recognition particle RNA (ENSSSCG00000033205.2), TRAM2, LOC102723301, SEC61A1, Sus scrofa (pig) Metazoan signal recognition particle RNA (ENSSSCG00000023774.3), Sus scrofa (pig) Metazoan signal recognition particle RNA (ENSSSCG00000024209.3)

Identifier: GO:0006614
Synonyms: SRP-dependent cotranslational membrane targeting; SRP-dependent cotranslational protein-membrane targeting
Parent terms: is a cotranslational protein targeting to membrane; is a protein targeting to ER
Child terms with annotated genes: SRP-dependent cotranslational protein targeting to membrane, translocation (7); SRP-dependent cotranslational protein targeting to membrane, signal sequence recognition (8)
